Organism: Mus musculus
Source: miEAA, GO Annotations indirect mature

microRNAs (200):
mmu-miR-126a-3p, mmu-let-7i-5p, mmu-miR-466m-3p, mmu-miR-17-5p, mmu-miR-741-3p, mmu-miR-1927, mmu-miR-125a-5p, mmu-miR-155-5p, mmu-miR-431-5p, mmu-miR-142a-3p, mmu-miR-20b-5p, mmu-miR-34b-5p, mmu-miR-467g, mmu-miR-203-3p, mmu-miR-1192, mmu-miR-29b-3p, mmu-miR-26b-5p, mmu-miR-410-3p, mmu-miR-200b-3p, mmu-miR-717, mmu-miR-290a-3p, mmu-miR-206-3p, mmu-miR-466g, mmu-miR-29a-3p, mmu-miR-199a-5p,
mmu-miR-29c-3p, mmu-miR-148a-3p, mmu-miR-338-5p, mmu-miR-124-3p, mmu-miR-3088-3p, mmu-miR-1894-5p, mmu-miR-3074-2-3p, mmu-miR-433-3p, mmu-miR-140-5p, mmu-miR-106b-5p, mmu-miR-1933-3p, mmu-miR-296-3p, mmu-miR-1a-3p, mmu-miR-362-5p, mmu-miR-188-3p, mmu-miR-466n-3p, mmu-miR-367-3p, mmu-miR-344-3p, mmu-miR-181a-5p, mmu-miR-466d-3p, mmu-miR-1199-5p, mmu-miR-3065-5p, mmu-miR-214-3p, mmu-miR-146a-5p, mmu-miR-344e-3p,
mmu-miR-758-3p, mmu-miR-467f, mmu-miR-205-5p, mmu-miR-3090-5p, mmu-miR-466a-3p, mmu-miR-30e-5p, mmu-miR-148b-3p, mmu-miR-669e-5p, mmu-miR-669m-3p, mmu-miR-466k, mmu-miR-3071-5p, mmu-miR-130b-3p, mmu-miR-125b-5p, mmu-miR-298-5p, mmu-miR-16-5p, mmu-miR-451a, mmu-miR-339-5p, mmu-miR-188-5p, mmu-miR-466i-3p, mmu-miR-182-5p, mmu-miR-495-3p, mmu-miR-449a-5p, mmu-miR-219a-5p, mmu-miR-150-5p, mmu-miR-883b-3p,
mmu-miR-5110, mmu-miR-692, mmu-miR-335-3p, mmu-miR-346-3p, mmu-miR-494-3p, mmu-miR-200c-3p, mmu-miR-802-5p, mmu-miR-370-3p, mmu-miR-105, mmu-miR-297b-3p, mmu-miR-30c-5p, mmu-miR-7a-5p, mmu-miR-429-3p, mmu-miR-883a-5p, mmu-miR-666-3p, mmu-miR-196b-5p, mmu-miR-674-5p, mmu-miR-29b-1-5p, mmu-miR-107-3p, mmu-miR-703, mmu-miR-3097-3p, mmu-miR-29b-2-5p, mmu-miR-3473c, mmu-miR-450b-5p, mmu-miR-669c-3p,
mmu-miR-18a-5p, mmu-miR-22-3p, mmu-miR-499-5p, mmu-miR-297b-5p, mmu-let-7a-5p, mmu-miR-129-2-3p, mmu-miR-181b-5p, mmu-miR-466e-3p, mmu-miR-351-5p, mmu-miR-129-5p, mmu-miR-5101, mmu-miR-7578, mmu-miR-340-5p, mmu-miR-1897-5p, mmu-miR-1251-5p, mmu-miR-129-1-3p, mmu-miR-467a-5p, mmu-miR-7b-5p, mmu-miR-10a-5p, mmu-miR-677-5p, mmu-miR-466b-3p, mmu-miR-1194, mmu-miR-466p-3p, mmu-miR-31-5p, mmu-miR-195a-5p,
mmu-miR-9-5p, mmu-miR-342-5p, mmu-let-7e-5p, mmu-miR-3097-5p, mmu-miR-709, mmu-miR-344d-3p, mmu-miR-20a-5p, mmu-miR-1896, mmu-miR-410-5p, mmu-let-7b-5p, mmu-miR-30a-5p, mmu-miR-3103-3p, mmu-miR-138-5p, mmu-miR-509-5p, mmu-miR-881-3p, mmu-miR-146a-3p, mmu-miR-17-3p, mmu-miR-3085-3p, mmu-miR-1912-3p, mmu-miR-425-5p, mmu-miR-539-3p, mmu-miR-324-3p, mmu-miR-362-3p, mmu-miR-106a-5p, mmu-miR-136-5p,
mmu-miR-122-5p, mmu-miR-3086-3p, mmu-miR-297a-5p, mmu-miR-93-5p, mmu-miR-489-3p, mmu-miR-1960, mmu-miR-24-3p, mmu-miR-466i-5p, mmu-miR-3087-3p, mmu-miR-466c-3p, mmu-miR-3064-5p, mmu-miR-3057-3p, mmu-miR-669f-3p, mmu-miR-223-3p, mmu-miR-99b-5p, mmu-miR-210-3p, mmu-miR-466q, mmu-miR-544-5p, mmu-miR-466o-3p, mmu-miR-133a-3p, mmu-miR-292a-3p, mmu-miR-98-5p, mmu-miR-15a-5p, mmu-miR-101a-3p, mmu-miR-297c-5p,
mmu-let-7c-5p, mmu-miR-466l-3p, mmu-miR-196a-5p, mmu-miR-34a-5p, mmu-miR-466l-5p, mmu-miR-101b-3p, mmu-miR-381-3p, mmu-miR-1b-5p, mmu-miR-883a-3p, mmu-miR-344f-3p, mmu-miR-200a-3p, mmu-miR-329-3p, mmu-miR-144-3p, mmu-miR-149-5p, mmu-miR-186-5p, mmu-miR-466d-5p, mmu-miR-27a-3p, mmu-miR-199a-3p, mmu-miR-694, mmu-miR-466f-3p, mmu-miR-152-3p, mmu-miR-19a-3p, mmu-miR-128-3p, mmu-miR-3473d, mmu-miR-26a-5p

microRNA set: positive regulation of smooth muscle cell proliferation (GO:0048661)
